GO term: protein binding (part 2 of 3)
Species: Schizosaccharomyces pombe
Database: Gene Ontology annotations
Description: Binding to a protein.
Identifier: GO:0005515
Synonyms: protein amino acid binding
Parent terms: is a binding
Child terms with annotated genes: SNARE binding (21); G-protein alpha-subunit binding (1); signaling receptor binding (1); calmodulin binding (9); cytoskeletal protein binding (85); transcription factor binding (10); enzyme binding (97); protein domain specific binding (3); clathrin binding (12); cyclin binding (1); heat shock protein binding (31); translation initiation factor binding (9); ubiquitin-like protein binding (27); histone binding (34); identical protein binding (24); ATP-dependent protein binding (1); phosphatidylinositol 3-kinase binding (1); dynein light chain binding (1); dynein heavy chain binding (2); dynein intermediate chain binding (3); protein dimerization activity (55); cell adhesion molecule binding (2); protein kinase A binding (1); protein-folding chaperone binding (30); phosphoprotein binding (2); misfolded protein binding (4); dynein light intermediate chain binding (1); translation elongation factor binding (1); 14-3-3 protein binding (2); cullin family protein binding (4); modification-dependent protein binding (16)
Aspect: molecular function
Evidence codes: EXP inferred from experiment; IPI physical interaction

Genes annotated directly, continued:
- rho3: enables, IPI with gef3 PMID:24947517
- ppe1: enables, IPI with ekc1 PMID:12773390
- dps1: enables, IPI with dlp1 PMID:14519123; IPI with UniProtKB:P0AD57 PMID:20051244
- set1 (histone H3-K4 methyltransferase Set1): enables, IPI with lid2 PMID:18957202
- alp41: enables, IPI with tbc1 PMID:23576550
- pds5: enables, IPI with eso1 PMID:11598020; IPI with hrk1 PMID:20929775; IPI with sor1 PMID:38830897
- emr1 (ermes regulator Emr1): enables, IPI with mdm12 PMID:33483504
- din1: enables, IPI with dhp1 PMID:19194460
- cnp1: enables, IPI with mis6 PMID:10864871; IPI with mis12 PMID:12773390; IPI with mis12 PMID:17627824; IPI with scm3 PMID:19217404; 1 more
- epr1: enables, IPI with scs22 PMID:32735772; IPI with scs2 PMID:32735772; IPI with atg8 PMID:32735772
- ssa2: enables, IPI with opi10 PMID:24768994
- ubi4: enables, IPI with dss1 PMID:25306921; IPI with rhp23 PMID:25306921
- mis16: enables, IPI with mis18 PMID:15369671; IPI with mis19 PMID:24774534; IPI with ccp1 PMID:27666591; IPI with mis19 PMID:29804820; 5 more
- mat1-Mi: enables, IPI with mat2-Pi PMID:30089908; IPI with mat2-Pi (part of cell cycle switching, mitotic to meiotic cell cycle) PMID:30089908; IPI with UniProtKB:P10842 PMID:30089908
- tpx1: enables, IPI with trx1 PMID:17409354
- cdc20: enables, IPI with raf2 PMID:21725325
- ppr10 (protein Ppr10): enables, IPI with mpa1 (occurs in mitochondrial matrix; part of mitochondrial translational initiation) PMID:28334955
- atg17: enables, IPI with atg13 PMID:28976798
- swi2: enables, IPI with rad51 PMID:14663140; IPI with swi5 PMID:14663140; IPI with swi5 PMID:19750511
- vps32: enables, IPI with plo1 PMID:25356547
- csn1: enables, IPI with cdt2 PMID:16252005
- cdc24: enables, IPI with pxd1 PMID:25203555; IPI with UniProtKB:O94542 PMID:25203555; IPI with dna2 PMID:25203555; IPI with UniProtKB:Q9UUA8 PMID:25203555; 1 more
- cdk9: enables, IPI with UniProtKB:O74627 PMID:12475973; IPI with pct1 PMID:12475973; IPI with pch1 PMID:12904290; IPI with UniProtKB:O74627 PMID:17332744; 1 more
- pmt3: enables, IPI with rad52 PMID:11600706; IPI with taz1 PMID:15932060; IPI with rfp1 PMID:17762864; IPI with rfp2 PMID:17762865; 6 more
- spt6: enables, IPI with iws1 PMID:21844224
- atg43: enables, IPI with mim2 (part of mitophagy) PMID:33138913; IPI with atg8 (part of mitophagy) PMID:33138913
- ras1: enables, IPI with byr2 PMID:11709167; IPI with byr2 PMID:16754851; IPI with scd1 PMID:7923372; IPI with byr2 PMID:7923372; 2 more
- nrd1 (RNA-binding protein Nrd1): enables, IPI with cpc2 (occurs in cytoplasm) PMID:15277777
- shk1: enables, IPI with skb5 PMID:10593886; IPI with skb15 PMID:11389855; IPI with cdc42 PMID:7597098; IPI with shk1 PMID:8846783; 3 more
- rhp23: enables, IPI with cut9 PMID:12615927; IPI with rpt2 PMID:12615927; IPI with mts4 PMID:12615927; IPI with ubi4 PMID:25306921
- cdc45: enables, IPI with sld3 (happens during mitotic S phase) PMID:12006645; IPI with sld3 (happens during traversing start control point of mitotic cell cycle) PMID:12006645; IPI with sld3 PMID:12006645
- rrp2: enables, IPI with top2 PMID:28552615; IPI with pmt3 PMID:28552615
- win1: enables, IPI with tea1 PMID:15936270; IPI with tea4 PMID:15936270; IPI with wis4 PMID:23389634
- plo1: enables, IPI with cut23 PMID:11777938; IPI with cut23 PMID:12615979; IPI with cut12 PMID:12815070; IPI with cut12 (part of positive regulation of G2/M transition of mitotic cell cycle) PMID:23333317; 4 more
- cul3 (cullin 3): enables, IPI with btb2 PMID:14527422; IPI with btb1 PMID:14527422; IPI with btb3 PMID:14527422
- cop1: enables, IPI with UniProtKB:P68978 PMID:23481256
- spn4: enables, IPI with spn1 PMID:15385632; IPI with spn2 PMID:15385632; IPI with spn3 PMID:15385632
- atg2402: enables, IPI with atg20 PMID:27737912
- ptc4: enables, IPI with sty1 PMID:22139357
- art1 (arrestin-related substrate adaptor for RhoGEF, Art1): enables, IPI with rgf3 PMID:25473118
- cdc123 (translation initiation factor eIF2 assembly protein): enables, IPI with UniProtKB:P32481 PMID:26211610
- trx1: enables, IPI with trr1 PMID:17409354; IPI with tpx1 PMID:17409354
- cwf3: enables, IPI with cdc5 (occurs in spliceosomal complex) PMID:10409726; IPI with cdc5 (occurs in spliceosomal complex) PMID:11884590
- eso1: enables, IPI with pds5 PMID:11598020
- dap1: enables, IPI with erg11 PMID:17276356; IPI with erg5 PMID:17276356
- any1: enables, IPI with pub1 PMID:24876389
- alp6: enables, IPI with mzt1 PMID:24006493; IPI with UniProtKB:P0CF96 PMID:24006493; IPI with alp4 PMID:24006493; IPI with alp4 PMID:25987607
- ssl3: enables, IPI with mis4 PMID:16682348
- cdc1: enables, IPI with cdc27 PMID:10698951; IPI with cdc6 PMID:15173383
- nup132: enables, IPI with nup107 PMID:11564755; IPI with nup107 PMID:15226438
- grx5: enables, IPI with isa2 PMID:20085751; IPI with isa1 PMID:20085751
- vps15: enables, IPI with atg6 PMID:31941401; IPI with atg14 PMID:31941401; IPI with atg38 PMID:31941401
- sor1: enables, IPI with psm3 PMID:38830897; IPI with pds5 PMID:38830897
- spp1: enables, IPI with spp2 PMID:14766746
- usp102: enables, IPI with rsd1 PMID:22064476; IPI with usp107 PMID:22064476
- clp1: enables, IPI with ark1 PMID:15525536; IPI with rad24 PMID:16085489; IPI with mid1 PMID:18378776; IPI with rad24 PMID:18951025; 1 more
- mad1: enables, IPI with mad2 PMID:24161933; IPI with cut7 PMID:26258632; IPI with mad1 PMID:26258632; IPI with mad2 PMID:26258632; 1 more
- gtb1: enables, IPI with pkl1 PMID:18418055; IPI with alp4 PMID:23885124
- sds22: enables, IPI with dis2 PMID:25487150
- ddb1: enables, IPI with cdt2 PMID:16252005
- rdl1: enables, IPI with UniProtKB:O13600 PMID:16710300
- srb4: enables, IPI with med20 PMID:18310102; IPI with med18 PMID:23123849; IPI with med11 PMID:23123849
- mad2: enables, IPI with mad3 PMID:11909965; IPI with mad3 PMID:12676091; IPI with mad3 PMID:22437499; IPI with slp1 PMID:22437499; 3 more
- rmt3: enables, IPI with rps2 PMID:15175657
- gef3 (RhoGEF for Cdc42/Rho3/Rho4 (Gef3)): enables, IPI with rho3 PMID:24947517
- dsc1: enables, IPI with dsc2 (happens during cellular response to hypoxia) PMID:21504829
- cam1: enables, IPI with pcp1 PMID:11864908; IPI with rng2 PMID:9635188
- ntr1: enables, IPI with prp43 PMID:30467716; IPI with cwf23 PMID:30467716
- atg11: enables, IPI with taz1 PMID:11270572; IPI with atg1 PMID:32909946
- rmn1 (MTREC (exosome adaptor) complex RNA-binding subunit Rmn1): enables, IPI with pab2 PMID:24210919; IPI with red1 PMID:24210919
- mex67: enables, IPI with nup146 PMID:14963046
- pxl1: enables, IPI with cdc15 PMID:35108037
- tor1: enables, IPI with fkh1 PMID:15466417; IPI with tel2 PMID:18076573
- erf1: enables, IPI with sup35 PMID:15099522; IPI with sup35 (part of cytoplasmic translational termination) PMID:9701287
- mek1: enables, IPI with hop1 PMID:30289413
- oxs1: enables, IPI with pap1 PMID:27664222; IPI with pap1 (part of cellular response to oxidative stress) PMID:27664222
- mcl1: enables, IPI with pol1 PMID:15643072; IPI with pol1 PMID:15915339; IPI with pof3 PMID:16997270
- hrk1: enables, IPI with pds5 PMID:20929775; IPI with swi6 PMID:20929775
- tpz1: enables, IPI with ccq1 PMID:22101932; IPI with poz1 PMID:24013504; IPI with pot1 PMID:24013504; IPI with poz1 PMID:25330395; 5 more
- tif211: enables, IPI with tif224 PMID:26901872; IPI with tif222 PMID:26901872; IPI with gcn3 PMID:26901872; IPI with tif225 PMID:27627185; 2 more
- atg38: enables, IPI with atg6 PMID:31941401; IPI with atg14 PMID:31941401; IPI with pik3 PMID:31941401; IPI with vps15 PMID:31941401; 2 more
- lsm7: enables, IPI with lsm6 PMID:22615807; IPI with lsm5 PMID:22615807
- mus81: enables, IPI with eme1 PMID:11719193
- hrp1: enables, IPI with nap1 PMID:17510629
- dcp1: enables, IPI with dcp2 PMID:16341225; IPI with dcp2 PMID:18280239; IPI with dcp2 PMID:22085934; IPI with edc1 PMID:27183195; 2 more
- atg24 (autophagy associated protein Atg24): enables, IPI with snx41 PMID:27737912; IPI with atg20 PMID:27737912
- rec8: enables, IPI with moa1 PMID:16325576; IPI with rec11 PMID:25579976
- pkl1: enables, IPI with gtb1 PMID:18418055; IPI with msd1 PMID:25987607; IPI with wdr8 PMID:25987607
- spn3: enables, IPI with spn4 PMID:15385632
- yip11: enables, IPI with smn1 PMID:26092730
- byr4: enables, IPI with spg1 PMID:9742395; IPI with cdc16 PMID:9742395
- sds23: enables, IPI with cpc2 PMID:19682301
- hob3: enables, IPI with cdc42 PMID:17363901; IPI with gef1 PMID:17363901
- ofd1: enables, IPI with nro1 PMID:19158663; IPI with nro1 PMID:21481773; IPI with sre1 PMID:22017871; IPI with nro1 PMID:22017871; 4 more
- paf1: enables, IPI with prf1 PMID:32366382
- sgf73: enables, IPI with chp1 (part of RITS complex assembly) PMID:26443059; IPI with ago1 (part of RITS complex assembly) PMID:26443059
- sds21: enables, IPI with tea4 PMID:24554432
- nda3: enables, IPI with mal3 PMID:22500803; IPI with mal3 PMID:29235477; IPI with cut7 PMID:30659798
- atg1: enables, IPI with atg13 PMID:28976798; IPI with atg11 (part of macroautophagy) PMID:32909946
- orb6: enables, IPI with mob2 PMID:12456722; IPI with rga4 PMID:17377067
- edc3: enables, IPI with dcp2 PMID:22085934
- alp4: enables, IPI with mcp6 PMID:16111942; IPI with gtb1 PMID:23885124; IPI with UniProtKB:Q9USQ2 PMID:24006493; IPI with msd1 PMID:25987607; 1 more
- hrr1: enables, IPI with tas3 PMID:22474355; IPI with ers1 PMID:22474355
- saw1: enables, IPI with rad16 PMID:25203555; IPI with cdc24 PMID:25203555
- mis19: enables, IPI with mis16 PMID:24774534; IPI with mis18 PMID:24774534; IPI with mis16 PMID:29804820; IPI with mis16 PMID:31371524
- wpl1: enables, IPI with pph3 PMID:28438891
- byr1: enables, IPI with pfd5 PMID:11683500; IPI with spk1 PMID:11683500; IPI with spk1 PMID:23695164; IPI with byr2 PMID:9315645
- tsn1 (translin): enables, IPI with tsn1 PMID:20081200; IPI with tfx1 PMID:20081200
- tfs1: enables, IPI with rpb6 PMID:10648612
- rad60 (DNA repair protein, SUMO-related Rad60): enables, IPI with smc5 PMID:12897162; IPI with rfp1 PMID:17762865; IPI with hus5 PMID:19363481; IPI with uba2 PMID:19363481
- gef1: enables, IPI with cdc42 PMID:12529446; IPI with cdc42 PMID:12972551; IPI with cdc42 PMID:17363901; IPI with hob3 PMID:17363901
- rfp1: enables, IPI with UniProtKB:P34208 PMID:17502373; IPI with UniProtKB:O13351 PMID:17762864; IPI with slx8 PMID:17762864; IPI with rad60 PMID:17762865; 4 more
- pcp1: enables, IPI with cam1 PMID:11864908; IPI with alp7 PMID:24937146; IPI with alp7 (occurs in spindle pole body) PMID:24937146; IPI with ppc89 PMID:38985524
- stc1: enables, IPI with clr4 PMID:20211136; IPI with raf2 PMID:20211136; IPI with raf1 PMID:20211136; IPI with ago1 PMID:20211136; 1 more
- saf3 (splicing-associated factor Saf3): enables, IPI with prp19 PMID:21386897; IPI with dre4 PMID:21386897
- ago1: enables, IPI with tas3 PMID:14704433; IPI with tas3 PMID:17310250; IPI with arb2 PMID:17310250; IPI with arb1 PMID:17310250; 6 more
- pht1 (histone H2A.Z-like protein Pht1): enables, IPI with cnd2 PMID:21633354
- vrp1: enables, IPI with wsp1 PMID:12939254; IPI with wsp1 PMID:16087707
- cdc13: enables, IPI with slp1 PMID:15791259; IPI with cdc2 PMID:1655416; IPI with cdc2 PMID:26131711; IPI with rum1 PMID:9303310; 2 more
- pcn1: enables, IPI with cdc27 PMID:10698951; IPI with rtf2 PMID:19416828; IPI with pcf1 PMID:25313826
- nbr1: enables, IPI with ape2 PMID:26365378; IPI with ape4 PMID:34169534; IPI with ams1 PMID:34169534
- sck1: enables, IPI with gpa2 PMID:24297439
- cdr2: enables, IPI with pom1 PMID:19474792; IPI with pom1 PMID:21703453; IPI with mid1 PMID:30853434
- rng2: enables, IPI with act1 PMID:19713940; IPI with cdc15 PMID:23615450; IPI with cam1 PMID:9635188
- cds1 (replication checkpoint kinase cds1): enables, IPI with mcm4 PMID:18180284; IPI with nrm1 PMID:18682565; IPI with dna2 PMID:22682245
- cdc23: enables, IPI with dfp1 PMID:12604790; IPI with mcm4 PMID:12604790; IPI with hsk1 PMID:12604790; IPI with cdc23 PMID:21307936; 2 more
- pcf1: enables, IPI with pcf2 PMID:25313826; IPI with pcn1 PMID:25313826
- cdt2: enables, IPI with ddb1 PMID:16252005; IPI with csn1 PMID:16252005; IPI with epe1 PMID:21215368
- mcs4: enables, IPI with mpr1 PMID:10940030; IPI with mpr1 PMID:17559414; IPI with tdh1 PMID:24255738
- mis18 (kinetochore protein Mis18): enables, IPI with mis16 PMID:15369671; IPI with scm3 PMID:19217404; IPI with mis19 PMID:24774534; IPI with mis18 PMID:26921242; 1 more
- dcp2: enables, IPI with dcp1 PMID:16341225; IPI with dcp1 PMID:18280239; IPI with edc1 PMID:22085934; IPI with sum2 PMID:22085934; 5 more
- cwf23: enables, IPI with ntr1 PMID:30467716
- pot1: enables, IPI with pot1 PMID:17715303; IPI with tpz1 PMID:24013504; IPI with tpz1 PMID:25330395
- rga4: enables, IPI with orb6 PMID:17377067; IPI with cdc42 PMID:18328707; IPI with pom1 PMID:18328707
- dss1: enables, IPI with nup146 PMID:15990877; IPI with ubi4 PMID:25306921
- ebp2: enables, IPI with rrs1 PMID:26122634; IPI with brx1 PMID:26122634
- kin1: enables, IPI with pal1 PMID:29249658
- dre4 (splicing-associated factor Dre4): enables, IPI with prp19 PMID:21386897; IPI with UniProtKB:O14097 PMID:21386897; IPI with UniProtKB:O74517 PMID:21386897; IPI with UniProtKB:Q9P7H6 PMID:21386897
- bub1: enables, IPI with mad1 (part of mitotic spindle assembly checkpoint signaling) PMID:31257143; IPI with mad3 (part of mitotic spindle assembly checkpoint signaling) PMID:31257143
- pof7: enables, IPI with skp1 PMID:15147268; IPI with skp1 PMID:17016471
- cpc2: enables, IPI with pat1 PMID:10805744; IPI with rpl2501 PMID:12972434; IPI with nrd1 (occurs in cytoplasm) PMID:15277777; IPI with sum3 PMID:19682301; 2 more
- rlp1: enables, IPI with rad57 PMID:15336631; IPI with UniProtKB:O13600 PMID:16710300
- apc15: enables, IPI with apc14 PMID:12477395; IPI with apc13 (occurs in anaphase-promoting complex) PMID:12477395; IPI with cut9 PMID:12477395
- kap95: enables, IPI with nup124 PMID:17615301
- tps1: enables, IPI with tpp1 PMID:12153582; IPI with tps1 PMID:12153582; IPI with ntp1 PMID:12153582
- epe1: enables, IPI with cdt2 PMID:21215368
- ctr6: enables, IPI with ctr6 PMID:12244050
- rpn501: enables, IPI with int6 PMID:12553909; IPI with rpn7 PMID:17761670
- rgf1: enables, IPI with rad24 (happens during mitotic intra-S DNA damage checkpoint signaling) PMID:24478458
- grx4: enables, IPI with fep1 PMID:21531205; IPI with fra2 PMID:25806539
- sre1: enables, IPI with hrd1 PMID:19520858; IPI with ofd1 PMID:22017871; IPI with hhp2 PMID:24327658; IPI with ofd1 PMID:29083304
- prr1: enables, IPI with pap1 (happens during cellular response to oxidative stress; has input PR:000028940; part of positive regulation of transcription by RNA polymerase II) PMID:22344694; IPI with prr1 (happens during cellular response to oxidative stress) PMID:22344694; IPI with prr1 (happens during cellular response to oxidative stress; has input PR:000028940; part of positive regulation of transcription by RNA polymerase II) PMID:22344694
- xrc4: enables, IPI with lig4 PMID:24847916
- hbs1: enables, IPI with dom34 PMID:20890290
- klp5: enables, IPI with UniProtKB:O59751 PMID:11967147; IPI with dis2 (part of deactivation of mitotic spindle assembly checkpoint) PMID:21664573; IPI with dis2 (part of mitotic sister chromatid biorientation) PMID:21664573; IPI with alp7 PMID:25472718; 2 more
- rpn7: enables, IPI with rpn501 PMID:17761670; IPI with rpn502 PMID:17761670
- rad54: enables, IPI with rad51 PMID:11560889; IPI with rad51 PMID:14551247; IPI with rad51 PMID:23695164
- pic1 (INCENP-like protein Pic1): enables, IPI with ark1 PMID:11950927
- smd1: enables, IPI with saf5 PMID:24298023
- tsc2: enables, IPI with tsc1 PMID:12136010
- cmk2: enables, IPI with sty1 PMID:11886858; IPI with sty1 PMID:15870269
- htb1: enables, IPI with obr1 PMID:12511578; IPI with rik1 PMID:16024659
- sod2: enables, IPI with sod2 PMID:11350071
- gef2: enables, IPI with nod1 PMID:23966468; IPI with mid1 PMID:30853434
- pof9: enables, IPI with skp1 PMID:15147268
- spn2: enables, IPI with spn1 PMID:15385632; IPI with spn4 PMID:15385632
- spo2: enables, IPI with spo15 PMID:18367542; IPI with spo13 PMID:18367542
- cwf4: enables, IPI with cdc5 (occurs in spliceosomal complex) PMID:10409726; IPI with cdc5 (occurs in spliceosomal complex) PMID:11884590
- imp1: enables, IPI with pap1 PMID:15937127; IPI with nup124 PMID:17615301
- wis1: enables, IPI with sty1 PMID:9585506
- etd1: enables, IPI with spg1 PMID:19736319
- pabp: enables, IPI with cid13 PMID:12062100
- cut15: enables, IPI with pap1 PMID:15937127; IPI with nup124 PMID:17615301
- cue1: enables, IPI with ubc7 PMID:31397327
- spn1: enables, IPI with spn1 PMID:15385632; IPI with spn2 PMID:15385632; IPI with spn4 PMID:15385632
- pof1: enables, IPI with skp1 PMID:11820777; IPI with skp1 PMID:15147268
- spk1: enables, IPI with byr1 PMID:11683500; IPI with ste11 PMID:15713656; IPI with byr1 PMID:23695164
- mcm4: enables, IPI with cdc23 PMID:12604790; IPI with rad51 PMID:18180284; IPI with cds1 PMID:18180284; IPI with UniProtKB:O94450 PMID:22036784; 1 more
- dsc2: enables, IPI with dsc1 (happens during cellular response to hypoxia; part of SREBP signaling pathway) PMID:21504829
- pcf2: enables, IPI with asf1 PMID:18334479; IPI with pcf1 PMID:25313826
- mis13: enables, IPI with csm1 PMID:31037469
- pof5: enables, IPI with skp1 PMID:11820777; IPI with skp1 PMID:15147268
- csx1: enables, IPI with lkh1 PMID:17612531
- mad3: enables, IPI with mad2 PMID:11909965; IPI with mad2 PMID:12676091; IPI with mad2 PMID:22437499; IPI with bub1 PMID:31257143
- hal4: enables, IPI with sty1 PMID:15870269
- crb2: enables, IPI with rad3 PMID:14739927; IPI with chk1 PMID:14739927; IPI with rad4 PMID:14739927; IPI with UniProtKB:P34208 PMID:14739927; 5 more
- ssb1: enables, IPI with rad52 PMID:11560889; IPI with rad52 PMID:11600706; IPI with rad51 PMID:11600706; IPI with dmc1 PMID:24186976
- sbp1: enables, IPI with spi1 PMID:9504913
- nse3: enables, IPI with nse1 PMID:15331764; IPI with smc5 (occurs in Smc5-Smc6 complex) PMID:15331764; IPI with UniProtKB:Q4PIR3 PMID:15331764; IPI with UniProtKB:Q53EK2 PMID:15331764; 15 more
- iss10: enables, IPI with red1 PMID:23980030; IPI with red1 PMID:24210919
- erg5: enables, IPI with dap1 PMID:17276356
- nse4: enables, IPI with smc5 PMID:15331764; IPI with UniProtKB:Q53EK2 PMID:15331764; IPI with smc6 (occurs in Smc5-Smc6 complex) PMID:15601840; IPI with UniProtKB:Q53EK2 PMID:15601840; 12 more
- mnn9: enables, IPI with anp1 PMID:32650974
- pyp2: enables, IPI with sty1 PMID:10428959; IPI with sty1 PMID:8649397
- atg101: enables, IPI with atg13 PMID:26030876; IPI with atg13 PMID:28976798
- rad52 (DNA recombination mediator Rad52 (previously Rad22)): enables, IPI with rad51 PMID:11560889; IPI with ssb1 PMID:11560889; IPI with ssb1 PMID:11600706; IPI with UniProtKB:O13351 PMID:11600706; 4 more
- tdh1: enables, IPI with mcs4 PMID:24255738
- ncs1: enables, IPI with pik1 PMID:21288895
- spg1: enables, IPI with etd1 PMID:19736319; IPI with byr4 PMID:9742395
- rad55: enables, IPI with rad57 PMID:11560889; IPI with sfr1 PMID:32204793; IPI with swi5 PMID:32204793
- spi1: enables, IPI with fft3 PMID:18422602; IPI with sbp1 PMID:9504913
- hop1: enables, IPI with mek1 PMID:30289413; IPI with rec15 PMID:31665745; IPI with rec10 PMID:31665745
- bqt2: enables, IPI with bqt1 PMID:16615890; IPI with UniProtKB:Q92358 PMID:16615890
- rtf2: enables, IPI with pcn1 PMID:19416828
- rgf3: enables, IPI with cdc15 PMID:25428987; IPI with art1 PMID:25473118
- tif471: enables, IPI with tif45 PMID:12581158; IPI with ulp2 PMID:24818994
- dhp1: enables, IPI with din1 PMID:19194460
- zfs1 (zinc finger protein): enables, IPI with moc3 PMID:16273369
- sfp47: enables, IPI with ubp4 PMID:20838651
- cwf7: enables, IPI with cdc5 (occurs in spliceosomal complex) PMID:10409726; IPI with cdc5 (occurs in spliceosomal complex) PMID:11884590
- myo2: enables, IPI with cdc4 PMID:10364209
- hus1: enables, IPI with rad1 PMID:10648611; IPI with myh1 PMID:15533944; IPI with rad1 PMID:9524127
- tsc1: enables, IPI with tsc2 PMID:12136010
- atg13: enables, IPI with atg101 PMID:26030876; IPI with atg17 PMID:28976798; IPI with atg101 PMID:28976798; IPI with atg13 PMID:28976798; 1 more
- atg8: enables, IPI with hfl1 PMID:30451685; IPI with atg38 PMID:31941401; IPI with atg38 (part of macroautophagy) PMID:31941401; IPI with epr1 PMID:32735772; 1 more
- rhp6: enables, IPI with uba1 PMID:23416107
- mtl1: enables, IPI with UniProtKB:O42975 PMID:24210919; IPI with pla1 PMID:24210919; IPI with UniProtKB:Q9P7B7 PMID:24210919; IPI with red1 PMID:24210919
- alp7: enables, IPI with alp14 PMID:14742702; IPI with alp14 (occurs in spindle pole body) PMID:14742702; IPI with nuf2 (occurs in spindle) PMID:14742702; IPI with alp14 (occurs in spindle pole body) PMID:19696784; 10 more
- rap1: enables, IPI with taz1 PMID:11676924; IPI with taz1 PMID:11676925; IPI with taz1 PMID:21217703; IPI with taz1 PMID:22959349; 4 more
- rrs1: enables, IPI with ebp2 PMID:26122634; IPI with rpf2 PMID:26122634
- est1: enables, IPI with trt1 PMID:12676088; IPI with trt1 PMID:18157152; IPI with ccq1 PMID:22101932; IPI with ccq1 PMID:27253066; 1 more
- ubc1: enables, IPI with uba1 PMID:23416107
- dna2: enables, IPI with pxd1 PMID:25203555; IPI with cdc24 PMID:25203555
- prp10: enables, IPI with prp11 PMID:22064476
- srk1: enables, IPI with sty1 PMID:12080074
- res1: enables, IPI with res2 (part of transcription by RNA polymerase II; part of regulation of mitotic cell cycle) PMID:11781565; IPI with cig2 PMID:11781565; IPI with res2 PMID:11781565; IPI with cdc10 PMID:7739540
- mak3: enables, IPI with mak2 PMID:20919928
- atg20: enables, IPI with atg24 PMID:27737912; IPI with atg2402 PMID:27737912
- pmo25 (mo25 family protein Pmo25): enables, IPI with ppk11 PMID:20826805
- atg6: enables, IPI with atg14 PMID:31941401; IPI with pik3 PMID:31941401; IPI with vps15 PMID:31941401; IPI with vps38 PMID:31941401; 1 more
- nse2: enables, IPI with smc5 PMID:12966087; IPI with smc5 PMID:15331764; IPI with nse3 PMID:15331764; IPI with smc5 PMID:15601840; 5 more
- spf38: enables, IPI with cdc5 (occurs in spliceosomal complex) PMID:11884590
- sog2 (leucine-rich repeat protein Sog2): enables, IPI with nak1 PMID:23649273
- rfp2: enables, IPI with slx8 PMID:17762864; IPI with pmt3 PMID:17762865; IPI with slx8 PMID:17762865; IPI with pmt3 PMID:28552615
- opi10: enables, IPI with ssa2 PMID:24768994
- alp13: enables, IPI with pst2 PMID:12773392; IPI with pst2 PMID:17450151
- cdc42: enables, IPI with gef1 PMID:12529446; IPI with gef1 PMID:12972551; IPI with gef1 PMID:17363901; IPI with hob3 PMID:17363901; 6 more
- pof14: enables, IPI with cul1 PMID:17016471; IPI with erg9 PMID:17016471; IPI with erg9 (occurs in membrane) PMID:17016471; IPI with skp1 PMID:17016471
- rec11: enables, IPI with rec10 PMID:25579976; IPI with rec10 (part of linear element assembly) PMID:25579976; IPI with rec8 PMID:25579976
- pab1: enables, IPI with sid2 PMID:20876564; IPI with sid1 PMID:20876564; IPI with mob1 PMID:20876564; IPI with cdc11 PMID:20876564; 2 more
- sid1: enables, IPI with cdc14 (occurs in mitotic spindle pole body; part of septation initiation signaling) PMID:10775265; IPI with pab1 PMID:20876564
- sum3: enables, IPI with rpl3202 PMID:19682301; IPI with cpc2 PMID:19682301
- mde4: enables, IPI with csm1 PMID:17627824; IPI with clp1 PMID:19523829; IPI with csm1 PMID:20723757; IPI with csm1 PMID:20935472
- ufe1: enables, IPI with kms1 PMID:14655046; IPI with sad1 PMID:14655046
- isa2 (Fe-sulfur protein Isa2): enables, IPI with grx5 PMID:20085751
- cnd2: enables, IPI with cut3 PMID:12000964; IPI with cnd3 PMID:12000964; IPI with hta2 PMID:21633354; IPI with cut3 PMID:21633354; 2 more
- sld3: enables, IPI with cdc45 (happens during mitotic S phase) PMID:12006645; IPI with cdc45 (happens during traversing start control point of mitotic cell cycle) PMID:12006645; IPI with mcm6 (happens during mitotic S phase) PMID:12006645; IPI with mcm6 (happens during traversing start control point of mitotic cell cycle) PMID:12006645; 1 more
- gsa1: enables, IPI with gsa1 PMID:12734194
- klp6: enables, IPI with klp5 PMID:11967147; IPI with dis2 (part of deactivation of mitotic spindle assembly checkpoint) PMID:21664573; IPI with dis2 (part of mitotic sister chromatid biorientation) PMID:21664573; IPI with klp5 PMID:31427431
- csi1: enables, IPI with sad1 PMID:23166349
- iws1: enables, IPI with spt6 PMID:21844224
- mcs6: enables, IPI with mcs2 PMID:8557037
- tpr1: enables, IPI with prf1 PMID:32366382
- mlo3: enables, IPI with chp1 (occurs in pericentric heterochromatin; part of siRNA processing) PMID:21436456; IPI with clr4 PMID:21436456
- fkh1: enables, IPI with tor1 PMID:15466417
- btb2: enables, IPI with cul3 PMID:14527422
- scs2 (VAP family protein): enables, IPI with epr1 PMID:32735772; IPI with duc1 PMID:39239853
- saf1: enables, IPI with prp19 PMID:21386897; IPI with dre4 PMID:21386897
